Gene list: PMC6477790-41380 2018 345 MOESM3 ESM.xlsx-60 Unique Top genes-ZNF441 ZNF441
Species: Homo sapiens
Database: Enrichr library Rummagene transcription factors
Study: PMC6477790
Set type: gene sets mined from supplementary tables of open-access papers
Resource: https://rummagene.com/

Genes (60):
- CALCA (calcitonin related polypeptide alpha)
- TNFRSF11B (TNF receptor superfamily member 11b)
- HRAS (HRas proto-oncogene, GTPase)
- DNAJC18 (DnaJ heat shock protein family (Hsp40) member C18)
- COL27A1 (collagen type XXVII alpha 1 chain)
- CCDC85C (coiled-coil domain containing 85C)
- PNOC (prepronociceptin)
- HLA-DRB1 (major histocompatibility complex, class II, DR beta 1)
- TCF15 (transcription factor 15)
- PIK3CD (phosphatidylinositol-4,5-bisphosphate 3-kinase catalytic subunit delta)
- OSBP2 (oxysterol binding protein 2)
- DENND1B (DENN domain containing 1B)
- CLSPN (claspin)
- GBP2 (guanylate binding protein 2)
- GBP1 (guanylate binding protein 1)
- CNTN1 (contactin 1)
- ASTN2 (astrotactin 2)
- TSPO (translocator protein)
- VEGFA (vascular endothelial growth factor A)
- CDK6 (cyclin dependent kinase 6)
- HLA-DRB4 (major histocompatibility complex, class II, DR beta 4)
- HTR2A (5-hydroxytryptamine receptor 2A)
- MFAP3 (microfibril associated protein 3)
- PBRM1 (polybromo 1)
- PPP1R14B (protein phosphatase 1 regulatory inhibitor subunit 14B)
- TOP3A (DNA topoisomerase III alpha)
- CASP6 (caspase 6)
- DCAF12 (DDB1 and CUL4 associated factor 12)
- RAB33A (RAB33A, member RAS oncogene family)
- CCND1 (cyclin D1)
- HLA-DRB3 (major histocompatibility complex, class II, DR beta 3)
- HLA-DQB2 (major histocompatibility complex, class II, DQ beta 2)
- MTHFS (methenyltetrahydrofolate synthetase)
- COMT (catechol-O-methyltransferase)
- ZYX (zyxin)
- HLA-DQB1 (major histocompatibility complex, class II, DQ beta 1)
- YBX3 (Y-box binding protein 3)
- PHC3 (polyhomeotic homolog 3)
- RALGAPA2 (Ral GTPase activating protein catalytic subunit alpha 2)
- PPFIBP2 (PPFIB scaffold protein 2)
- MBNL3 (muscleblind like splicing regulator 3)
- HLA-DRB5 (major histocompatibility complex, class II, DR beta 5)
- SFPQ (splicing factor proline and glutamine rich)
- PTN (pleiotrophin)
- LY9 (lymphocyte antigen 9)
- ELAC2 (elaC ribonuclease Z 2)
- GSPT1 (G1 to S phase transition 1)
- MCRS1 (microspherule protein 1)
- LOXL2 (lysyl oxidase like 2)
- EDN1 (endothelin 1)
- COL2A1 (collagen type II alpha 1 chain)
- MTERF1 (mitochondrial transcription termination factor 1)
- SHMT1 (serine hydroxymethyltransferase 1)
- GBP3 (guanylate binding protein 3)
- SVEP1 (sushi, von Willebrand factor type A, EGF and pentraxin domain containing 1)
- GNG7 (G protein subunit gamma 7)
- RETREG1 (reticulophagy regulator 1)
- NF1 (neurofibromin 1)
- WNK1 (WNK lysine deficient protein kinase 1)
- SMURF2 (SMAD specific E3 ubiquitin protein ligase 2)
